Kinase: NLK (nemo like kinase)
Species: Homo sapiens
Database: KEA3, Cheng.PPI library
Content: binding partners compiled by Cheng and colleagues

Interacting proteins (28):
- HIPK2 (homeodomain interacting protein kinase 2)
- FOXO1 (forkhead box O1)
- SDR16C5 (short chain dehydrogenase/reductase family 16C member 5)
- SKP2 (S-phase kinase associated protein 2)
- TCF7L2 (transcription factor 7 like 2)
- CUL1 (cullin 1)
- FBXW5 (F-box and WD repeat domain containing 5)
- HNRNPL (heterogeneous nuclear ribonucleoprotein L)
- ASGR1 (asialoglycoprotein receptor 1)
- CHD7 (chromodomain helicase DNA binding protein 7)
- PPARG (peroxisome proliferator activated receptor gamma)
- USP4 (ubiquitin specific peptidase 4)
- ELAVL1 (ELAV like RNA binding protein 1)
- CREBBP (CREB binding lysine acetyltransferase)
- MYBL2 (MYB proto-oncogene like 2)
- MYBL1 (MYB proto-oncogene like 1)
- LEF1 (lymphoid enhancer binding factor 1)
- MYB (MYB proto-oncogene, transcription factor)
- FBXW4 (F-box and WD repeat domain containing 4)
- STAT3 (signal transducer and activator of transcription 3)
- KRT17 (keratin 17)
- RCHY1 (ring finger and CHY zinc finger domain containing 1)
- CTNNB1 (catenin beta 1)
- SMAD4 (SMAD family member 4)
- ATXN1 (ataxin 1)
- TAC3 (tachykinin precursor 3)
- SETDB1 (SET domain bifurcated histone lysine methyltransferase 1)
- FOXO4 (forkhead box O4)
